Organism: Mus musculus
Source: MSigDB 2026.2.Mm, GO molecular function

Members (7):
P3h1, P3h2, P3h3, P4ha1, P4ha2, P4ha3, P4hb

Gene set: GOMF_PROCOLLAGEN_PROLINE_DIOXYGENASE_ACTIVITY
procollagen-proline dioxygenase activity
Exact source: GO:0019798
